Gene set: GTPase inhibitor activity
Species: Homo sapiens
Database: Harmonizome dataset GO Molecular Function Annotations 2025
Description: Stops, prevents or reduces the activity of any enzyme that catalyzes the hydrolysis of GTP to GDP and orthophosphate. (Gene Ontology, GO_0005095)
Link: http://amigo.geneontology.org/amigo/term/GO:0005095
Set type: molecular function
Association: gene-molecular function associations from curated gene annotations
Measurement: association by literature curation

Genes (12):
CDC42SE1 CPEB2 GPS1 GPS2 IPO5 IQGAP1 IQGAP2 PDE6D RHOH RTKN SLIT2 TNK2
